GO term: aminoacylase activity
Species: Bos taurus
Database: Gene Ontology annotations
Description: Catalysis of the reaction: an N-acyl-L-amino acid + H2O = a carboxylate + an L-amino acid.
Identifier: GO:0004046
Parent terms: is a hydrolase activity, acting on carbon-nitrogen (but not peptide) bonds, in linear amides
Aspect: molecular function
Evidence codes: IEA electronic annotation

Genes annotated directly (3):
- ACY1 (aminoacylase 1): enables, IEA
- PM20D1 (peptidase M20 domain containing 1): enables, IEA
- PTER (phosphotriesterase related): enables, IEA
